GO term: protein farnesylation
Species: Macaca mulatta
Database: Gene Ontology annotations
Description: The covalent attachment of a farnesyl group to a protein.
Identifier: GO:0018343
Synonyms: protein amino acid farnesylation
Parent terms: is a protein prenylation
Aspect: biological process
Evidence codes: IBA biological aspect of ancestor

Genes annotated directly: involved in, IBA (5):
- AIP (aryl hydrocarbon receptor interacting protein)
- AIPL1 (aryl hydrocarbon receptor interacting protein like 1)
- TTC9B (tetratricopeptide repeat domain 9B)
- TTC9 (tetratricopeptide repeat domain 9)
- TTC9C (tetratricopeptide repeat domain 9C)
